# succinyl-CoA pathway (GO:0006781)

Organism: Homo sapiens
Source: miEAA, GO Annotations indirect mature

microRNAs (5):
- hsa-miR-1-3p
- hsa-miR-122-5p
- hsa-miR-16-5p
- hsa-miR-30a-5p
- hsa-miR-93-3p
